# GABAergic neuron differentiation

Organism: Danio rerio
Source: Gene Ontology annotations
Aspect: biological process
Evidence codes: IMP mutant phenotype

The process in which a neuroblast acquires the specialized structural and functional features of a GABAergic neuron.

Genes annotated directly (3):
- anos1a (anosmin 1a): acts upstream of or within, IMP PMID:19464344
- fgf16 (fibroblast growth factor 16): acts upstream of or within, IMP PMID:25357195
- isl1a (ISL LIM homeobox 1a): acts upstream of or within, IMP PMID:16672347

Further genes annotated to more specific terms (5):
- agtpbp1 (ATP/GTP binding carboxypeptidase 1)
- atg4da (autophagy related 4D, cysteine peptidase a)
- atxn7 (ataxin 7)
- lhx1a (LIM homeobox 1a)
- prdm13 (PR domain containing 13)

Identifier: GO:0097154
Parent terms: is a neuron differentiation
Child terms with annotated genes: cerebellar Purkinje cell differentiation (5)
